Gene set: PMC3470785-NIHMS377161-supplement-3.pdf-188-BHLHB8 BHLHA15
Species: Homo sapiens
Database: Enrichr library Rummagene transcription factors
Study: PMC3470785
Set type: gene sets mined from supplementary tables of open-access papers
Resource: https://rummagene.com/

Genes (45):
AHRR, AR, CDKN2A, CEACAM1, CEACAM5, CEACAM6, CEACAM7, CHST13, EEF1A1, EEF1A1P5, GDF10, GRN, H1-2, HIVEP1, HOXA9, HRG, HSD17B7, JOSD2, LHX1, LRRC61, MED6, NPC1, NSMF, PATE2, PDGFD,
PEX5, PSG1, PSG3, PSG4, PSG6, PSG7, PSG8, PSG9, PSMD7, SLC30A2, SLC43A1, SLC46A2, SPATC1L, SPHK1, SREBF2, STX11, SYT17, TLR8, TOR1AIP2, WASF3
